interleukin-6-mediated signaling pathway
Mus musculus, Gene Ontology annotations

The series of molecular signals initiated by interleukin-6 binding to a receptor on the surface of a target cell, and ending with the regulation of a downstream cellular process, e.g. transcription.

Identifier: GO:0070102
Synonyms: interleukin-6-mediated signalling pathway
Parent terms: is a cytokine-mediated signaling pathway; part of cellular response to interleukin-6
Aspect: biological process
Evidence codes: IBA biological aspect of ancestor; IDA direct assay; IEA electronic annotation; IMP mutant phenotype; ISO sequence orthology; ISS sequence or structural similarity

Genes annotated directly (13):
- Il6 (interleukin 6): acts upstream of or within, IDA PMID:1312474; ISO | involved in, IDA PMID:16330325; IDA PMID:27893700; IMP PMID:8910279; IBA; 2 more
- Src (src proto-oncogene, non-receptor tyrosine kinase): involved in, IDA PMID:25731159; IEA; ISO
- Smad4 (SMAD family member 4): involved in, IDA PMID:16330325
- Stat3 (signal transducer and activator of transcription 3): acts upstream of or within, ISO | involved in, ISS; ISO
- Tut4 (terminal uridylyl transferase 4): involved in, IMP PMID:19701194
- Il6st (interleukin 6 signal transducer): acts upstream of or within, ISO | involved in, IDA PMID:25731159; ISO; IEA
- Yap1 (yes-associated protein 1): involved in, IDA PMID:25731159
- Jak1 (Janus kinase 1): involved in, ISO
- Ctr9 (CTR9 homolog, Paf1/RNA polymerase II complex component): involved in, IMP PMID:17911113
- Pik3c3 (phosphatidylinositol 3-kinase catalytic subunit type 3): acts upstream of or within, ISO
- Socs3 (suppressor of cytokine signaling 3): acts upstream of or within, ISO
- Gab1 (growth factor receptor bound protein 2-associated protein 1): acts upstream of or within, IMP (occurs in epithelial cell) PMID:10779359
- Il6ra (interleukin 6 receptor, alpha): acts upstream of or within, IDA PMID:1312474; ISO | involved in, IDA PMID:27893700; IBA; ISO

Genes annotated directly: involved in, IEA; ISO (4):
Cebpa, Fer, Spi1, St18
